Gene set: 15762987-SuppTable4
Species: Homo sapiens
Database: Harmonizome dataset GeneSigDB Published Gene Signatures
Study: PMID:15762987
Link: http://genesigdb.org/genesigdb/signaturedetail.jsp?signatureId=15762987-SuppTable4
Set type: PubMedID
Association: gene-PubMedID associations by PubMedID of publication reporting gene signature
Measurement: association by data aggregation

Genes (180):
ZNF552, FGD3, TMEM101, DBNDD2, TAF1C, BCL2, CREBBP, EEF1A2, TFF1, GJA1, LRIG1, MUC1, DCTD, NSF, RARA, TSPAN1, WFDC2, PTP4A2, SHROOM3, MYB, STK39, ACADSB, HSPB1, CELSR2, BTF3,
TGFB3, RILPL2, PLAAT3, DHX34, RGS5, ALCAM, ADIRF, NPY1R, ABCD3, PURA, NHERF1, KRT18, FCGRT, CAMK2N1, PRKAR2B, CCNG2, NTN4, PLAAT4, PINK1, TCEAL1, TSPAN13, MYO6, JADE2, BBC3, FUT8,
CACNA2D2, ESR1, ROGDI, TCEAL4, HSPA1B, IL6ST, GSTM3, WWP1, AZGP1, PRR15L, DNAL1, BMPR1B, THBS4, RASA1, GPD1L, C4B, DNAJC12, C4A, AGR2, MIPEP, RNASE4, ADGRB2, HMGCL, LRP2, BTG2,
SSBP2, SUSD3, SEC14L2, DACH1, KIAA0232, PPP2CA, IRS1, C1orf21, ISOC1, MYOF, CD46, RAB31, ZCCHC24, AR, HSD17B4, ST6GALNAC2, H2AZ2, ITGBL1, LRBA, FLNB, FOXA1, SDC4, SEC24C, CYBRD1, H2BC5,
XPA, SREBF1, LRRC17, PDCD4, CROT, MPP7, CCND1, SNX1, TRAF5, SLC39A6, DUSP4, KIF12, CRIP2, KCTD3, ARB2A, KIAA1143, NHSL3, ANXA9, LAMP5, TSPAN15, IMPACT, STARD10, ITGB5, NAV1, GLUL,
QDPR, TFF3, AIG1, EMP2, TCEAL3, LAT, PLAT, TJP3, PIGT, MORF4L2, SPARCL1, SH3BGRL, GSTZ1, RNF123, TBC1D9, ECM1, IRX5, SIAH2, SEMA3C, EVL, LEO1, PABIR2, UGCG, SCUBE2, BHLHE40,
REEP6, HNRNPA1, ABCA3, UQCRQ, RPLP1, CHAD, SYTL4, ASAH1, NAT1, DPP6, CRIM1, PPP2R5A, PTPRT, CSNK1A1, GLUD1, PRKAR1A, SULF2, XBP1, TRAK1, ELP2, GATA3, VAV3, NEIL1, CYB5R1, TPBG,
DLG3, MYLIP, IGFBP4, FBP1, LDLRAD4
